Organism: Canis lupus familiaris
Source: Gene Ontology annotations
Aspect: molecular function
Evidence codes: IEA electronic annotation

Genes annotated directly (3):
- EPDR1 (ependymin related 1): enables, IEA
- PSAP (prosaposin): enables, IEA
- RTN4R (reticulon 4 receptor): enables, IEA

GO term: ganglioside GM1 binding
Binding to ganglioside GM1.
Identifier: GO:1905573
Parent terms: is a carboxylic acid binding; is a ganglioside binding
